PMC6464042 F6
Homo sapiens, Enrichr library PFOCR Pathways 2023

Study: PMC6464042
Set type: genes read from a pathway figure of a published paper
Resource: https://pfocr.wikipathways.org/

Genes (36):
- AKT1 (AKT serine/threonine kinase 1)
- AP3B1 (adaptor related protein complex 3 subunit beta 1)
- ARL8B (ARF like GTPase 8B)
- BDH2 (3-hydroxybutyrate dehydrogenase 2)
- DDIT4 (DNA damage inducible transcript 4)
- FLCN (folliculin)
- GNB2 (G protein subunit beta 2)
- KEAP1 (kelch like ECH associated protein 1)
- LAMTOR2 (late endosomal/lysosomal adaptor, MAPK and MTOR activator 2)
- LAMTOR3 (late endosomal/lysosomal adaptor, MAPK and MTOR activator 3)
- LCMT1 (leucine carboxyl methyltransferase 1)
- MAPKAP1 (MAPK associated protein 1)
- MIOS (meiosis regulator for oocyte development)
- MLST8 (MTOR associated protein MLST8)
- MTOR (mechanistic target of rapamycin kinase)
- PDPK1 (3-phosphoinositide dependent protein kinase 1)
- PIK3CB (phosphatidylinositol-4,5-bisphosphate 3-kinase catalytic subunit beta)
- PTPA (protein phosphatase 2 phosphatase activator)
- RICTOR (RPTOR independent companion of MTOR complex 2)
- RRAGA (Ras related GTP binding A)
- RRAGC (Ras related GTP binding C)
- SEH1L (SEH1 like nucleoporin)
- SNAPIN (SNAP associated protein)
- TIPRL (TOR signaling pathway regulator)
- TSC1 (TSC complex subunit 1)
- TSC2 (TSC complex subunit 2)
- VPS16 (VPS16 core subunit of CORVET and HOPS complexes)
- VPS18 (VPS18 core subunit of CORVET and HOPS complexes)
- VPS26A (VPS26 retromer complex component A)
- VPS29 (VPS29 retromer complex component)
- VPS33A (VPS33A core subunit of CORVET and HOPS complexes)
- VPS35 (VPS35 retromer complex component)
- VPS39 (VPS39 subunit of HOPS complex)
- VPS41 (VPS41 subunit of HOPS complex)
- WDR24 (WD repeat domain 24)
- WDR59 (WD repeat domain 59)
